Phenotype: spermatid development
Species: Danio rerio
Database: ZFIN single-gene phenotypes, by affected structure or process
Description: The process whose specific outcome is the progression of a spermatid over time, from its formation to the mature structure.
Identifier: GO:0007286
Synonyms: spermatid cell development; spermiogenesis
Parent terms: is a germ cell development; part of spermatid differentiation
Aspect: biological process

Genes whose perturbation gives this phenotype (1):
- ythdc2 (YTH domain containing 2): (disrupted) ythdc2<ug801/ug801> ZDB-PUB-220320-9
